# cholestanetetraol 26-dehydrogenase activity

Organism: Gallus gallus
Source: Gene Ontology annotations
Aspect: molecular function
Evidence codes: IEA electronic annotation

Catalysis of the reaction: 5beta-cholestane-3alpha,7alpha,12alpha-triol + 5 H+ + 3 O2 + 6 reduced [adrenodoxin] = (25R)-3alpha,7alpha,12alpha-trihydroxy-5beta-cholestan-26-oate + 4 H2O + 6 oxidized [adrenodoxin].

Genes annotated directly (1):
- CYP27A1 (cytochrome P450 family 27 subfamily A member 1): enables, IEA

Identifier: GO:0047748
Synonyms: 5beta-cholestane-3alpha,7alpha,12alpha,26-tetraol:NAD+ 26-oxidoreductase activity; 5beta-cholestane-3alpha,7alpha,12alpha,26-tetrol dehydrogenase activity; cholestanetetrol 26-dehydrogenase activity; TEHC-NAD oxidoreductase activity
Parent terms: is a oxidoreductase activity, acting on paired donors, with incorporation or reduction of molecular oxygen, reduced iron-sulfur protein as one donor, and incorporation of one atom of oxygen
